Phenotype: utilization of carbon source: abnormal
Species: Candida albicans SC5314
Database: Candida Genome Database phenotype annotations
Description: The ability to utilize the specified compound as a carbon source.
Child terms with annotated genes: utilization of carbon source: abnormal (L-sorbose) (1); utilization of carbon source: abnormal (galactose) (1)

Genes whose perturbation gives this phenotype (7):
- ACS2 (acetate--CoA ligase): repressible, heterozygous diploid, classical genetics, unable to grow on glucose, acetate, ethanol, lactate; grows on citrate, glycerol, oleate PMID:18689527
- CGA1: null, homozygous diploid, classical genetics, severe growth defect on galactose PMID:36723430
- CWT1 (Cwt1p): null, homozygous diploid, classical genetics, unable to grow on galactose PMID:37500616
- GAL1 (galactokinase): unspecified, unknown ploidy, classical genetics, defect in utilization of galactose carbon source; presumed gal1 mutations PMID:1563045
- REP1 (Rep1p): reduction of function, homozygous diploid, classical genetics, mutant protein fails to rescue the severe growth defect on galactose of the null mutant PMID:36723430; null, homozygous diploid, classical genetics, severe growth defect on galactose PMID:36723430
- SDH8: null, homozygous diploid, classical genetics, cannot utilize non-fermentable carbon sources, especially acetate PMID:39403939
- ZCF13 (Zcf13p): null, homozygous diploid, classical genetics, defective in pentose sugar metabolism PMID:38982056

Further genes annotated to more specific terms (2):
BMH1 PLC1
